Organism: Mus musculus
Source: miEAA, miRTarBase mature

microRNAs (26):
- mmu-miR-1195
- mmu-miR-1933-3p
- mmu-miR-466k
- mmu-miR-3089-5p
- mmu-miR-139-5p
- mmu-miR-3082-5p
- mmu-miR-804
- mmu-miR-691
- mmu-miR-665-3p
- mmu-miR-3076-5p
- mmu-miR-5135
- mmu-miR-504-5p
- mmu-miR-10b-5p
- mmu-miR-706
- mmu-miR-466f-5p
- mmu-miR-10a-5p
- mmu-miR-3074-2-3p
- mmu-miR-466i-5p
- mmu-miR-466d-5p
- mmu-miR-128-3p
- mmu-miR-709
- mmu-miR-339-5p
- mmu-miR-466l-5p
- mmu-miR-466f
- mmu-miR-298-5p
- mmu-miR-759

microRNA set: Gdpgp1
